# ULIT_131, allen brain

Organism: Homo sapiens
Source: Human Reference Atlas ASCT+B tables
Organ: allen brain
References: Siletti, Kimberly et al. 2022. "Transcriptomic diversity of cell types across the adult human brain." bioRxiv. https://doi.org/10.1101/2022.10.12.511898; https://doi.org/10.1101/2022.10.12.511898

Gene markers (3):
- AC067959.1
- RP11-191L9.4
- LINC02306 (long independently transcribed non-coding RNA 2306)

Located in: cerebral cortex
